Desulfocurvibacter africanus: curated Gene Ontology annotations
Source: UniProt-GOA
Evidence codes: EXP inferred from experiment

pyruvate synthase activity (molecular function, GO:0019164)
- por (Pyruvate:ferredoxin oxidoreductase): enables, EXP PMID:7612653

cytoplasm (cellular component, GO:0005737)
- por: located in, EXP PMID:7612653
